Organism: Homo sapiens
Source: singleCellBase
Tissue: Thymus

Markers, PMID 32079746 (20):
- MYO6 (myosin VI)
- WFDC2 (WAP four-disulfide core domain 2)
- STMN1 (stathmin 1)
- CAMK2B (calcium/calmodulin dependent protein kinase II beta)
- BEX1 (brain expressed X-linked 1)
- KIF19 (kinesin family member 19)
- GHRH (growth hormone releasing hormone)
- HES6 (hes family bHLH transcription factor 6)
- SCG5 (secretogranin V)
- MAP1B (microtubule associated protein 1B)
- TESC (tescalcin)
- PCSK1N (proprotein convertase subtilisin/kexin type 1 inhibitor)
- CLDN3 (claudin 3)
- CLDN4 (claudin 4)
- NNAT (neuronatin)
- BEX2 (brain expressed X-linked 2)
- CD24 (CD24 molecule)
- PCBP4 (poly(rC) binding protein 4)
- TUBA1A (tubulin alpha 1a)
- CIB2 (calcium and integrin binding family member 2)

Cell type: Tec(neuro), Thymus
Papers: A cell atlas of Human thymic development defines T cell repertoire formation
